Organism: Homo sapiens
Source: Gene Ontology annotations
Aspect: cellular component
Evidence codes: IBA biological aspect of ancestor; IDA direct assay; IPI physical interaction

Genes annotated directly (3):
- PFKFB1: part of, IDA PMID:12379646; IPI PMID:12379646; IBA
- PFKFB2: part of, IPI PMID:27802586
- PFKFB3: part of, IPI PMID:1749976

GO term: 6-phosphofructo-2-kinase/fructose-2,6-biphosphatase complex
A homodimeric, bifunctional enzyme complex which catalyzes the synthesis and degradation of fructose 2,6-bisphosphate, and is required for both glycolysis and gluconeogenesis.
Identifier: GO:0043540
Parent terms: is a transferase complex, transferring phosphorus-containing groups; part of cytosol
